SIGLEC10
Homo sapiens, miEAA, miRTarBase mature

microRNAs (45):
hsa-miR-6513-5p, hsa-miR-6127, hsa-miR-8085, hsa-miR-6792-3p, hsa-miR-4311, hsa-miR-4644, hsa-miR-6129, hsa-miR-4438, hsa-miR-4269, hsa-miR-6758-5p, hsa-miR-329-3p, hsa-miR-6832-3p, hsa-miR-450a-1-3p, hsa-miR-4298, hsa-miR-4306, hsa-miR-185-5p, hsa-miR-3913-5p, hsa-miR-1302, hsa-miR-6748-3p, hsa-miR-6715b-5p, hsa-miR-6130, hsa-miR-3122, hsa-miR-6856-5p, hsa-miR-5582-5p, hsa-miR-6861-3p,
hsa-miR-6760-5p, hsa-miR-6873-5p, hsa-miR-5699-3p, hsa-miR-6749-3p, hsa-miR-660-3p, hsa-miR-6770-5p, hsa-miR-7151-3p, hsa-miR-643, hsa-miR-887-5p, hsa-miR-1298-5p, hsa-miR-4510, hsa-miR-6731-5p, hsa-miR-6133, hsa-miR-362-3p, hsa-miR-664a-3p, hsa-miR-4788, hsa-miR-142-3p, hsa-miR-4421, hsa-miR-4691-5p, hsa-miR-6870-3p
